Organism: Canis lupus familiaris
Source: Gene Ontology annotations
Aspect: biological process
Further genes annotated only to more specific terms: 303
Evidence codes: IBA biological aspect of ancestor; IDA direct assay; IEA electronic annotation; ISS sequence or structural similarity

Genes annotated directly (3):
- CCL3 (chemokine (C-C motif) ligand 3): involved in, ISS
- GJA1 (gap junction protein alpha 1): involved in, IEA; IBA
- SFRP2 (secreted frizzled related protein 2): involved in, IDA PMID:14709558

Genes annotated directly: involved in, IBA; IEA (32):
GJA4, GJB5, GJA8, ADRA1D, GJB7, GJC2, ADRA1A, GJB1, A0A8I3MI75, GJC3, GJD2, POMC, GJA9, GJB4, GJE1, GJA5, GJB3, GJC1, ADRA1B, PANX2, GJB2, A0A8I3PLU2, PANX3, LOC119868825, FJX1,
GJA3, A0A8I3RPT2, GJA10, GJB6, PANX1, FGFBP1, FGFBP3

Genes annotated directly: involved in, IEA (19):
WNT2 FZD1 SHH THY1 IHH PKP2 DHH CCR5 CXCL13 EREG PTH EFNB3 CCR1 SH2D1A STAB1 EDN1 WNT1 CCL8 TBX5

GO term: cell-cell signaling
Any process that mediates the transfer of information from one cell to another. This process includes signal transduction in the receiving cell and, where applicable, release of a ligand and any processes that actively facilitate its transport and presentation to the receiving cell. Examples include signaling via soluble ligands, via cell adhesion molecules and via gap junctions.
Identifier: GO:0007267
Synonyms: cell-cell signalling
Parent terms: is a cell communication; is a signaling
Child terms with annotated genes: gamma-aminobutyric acid signaling pathway (18); signal release (79); autocrine signaling (4); paracrine signaling (3); cell-cell signaling involved in cell fate commitment (1); c-di-GMP signaling (2); Purkinje myocyte to ventricular cardiac muscle cell signaling (1); synaptic signaling (259); glial cell-neuron signaling (4); neuron-glial cell signaling (1)
